Disease: Recurrence
Species: Rattus norvegicus
Database: Rat Genome Database disease ontology annotations
Description: The return of a sign, symptom, or disease after a remission.
Identifier: DOID:9002801
Synonyms: disease recurrence; Recrudescence; Recrudescences; Recurrences; Relapse; Relapses
Parent terms: is a Disease Attributes
Evidence codes: IMP mutant phenotype; ISO sequence orthology

Genes annotated directly (43):
- Cstb (cystatin B): ISO from CTD PMID:19747051
- Yap1 (Yes1 associated transcriptional regulator): ISO from CTD PMID:26121086
- Hmgcs2 (3-hydroxy-3-methylglutaryl-CoA synthase 2): ISO from CTD PMID:27816970
- Top2a (DNA topoisomerase II alpha): ISO from CTD PMID:20079691
- Sult1a1 (sulfotransferase family 1A member 1): ISO from CTD PMID:30120701
- Chd5 (chromodomain helicase DNA binding protein 5): ISO from CTD PMID:26121086
- Itpa (inosine triphosphatase): ISO from CTD PMID:23029095
- Erbb2 (erb-b2 receptor tyrosine kinase 2): ISO from CTD PMID:20079691
- Slc19a1 (solute carrier family 19 member 1): ISO from CTD PMID:17255265
- Crlf2 (cytokine receptor-like factor 2): ISO from CTD PMID:22904298
- Npy2r (neuropeptide Y receptor Y2): IMP PMID:37572954
- Cxcl12 (C-X-C motif chemokine ligand 12): ISO from CTD PMID:22607768
- Abca8 (ATP binding cassette subfamily A member 8): ISO from CTD PMID:35837087
- Kras (KRAS proto-oncogene, GTPase): ISO from CTD PMID:26121086
- Ptpn14 (protein tyrosine phosphatase, non-receptor type 14): ISO from CTD PMID:26121086
- Erbb3 (erb-b2 receptor tyrosine kinase 3): ISO from CTD PMID:21638049
- Vegfc (vascular endothelial growth factor C): ISO from CTD PMID:26124351
- Cst3 (cystatin C): ISO from CTD PMID:19747051
- Ctsl (cathepsin L): ISO from CTD PMID:19747051
- Mmp7 (matrix metallopeptidase 7): ISO from CTD PMID:25596746
- Cyp19a1 (cytochrome P450, family 19, subfamily a, polypeptide 1): ISO from CTD PMID:28112739
- Atp7a (ATPase copper transporting alpha): ISO from CTD PMID:22304828
- Crabp2 (cellular retinoic acid binding protein 2): ISO from CTD PMID:8400267
- Eef2 (eukaryotic translation elongation factor 2): ISO from CTD PMID:21554491
- Ctnnb1 (catenin beta 1): ISO from CTD PMID:34019859
- Cxcl13 (C-X-C motif chemokine ligand 13): ISO from CTD PMID:22607768
- Flt1 (Fms related receptor tyrosine kinase 1): ISO from CTD PMID:23146280
- Abcb6 (ATP binding cassette subfamily B member 6): ISO from CTD PMID:35837087
- Pomc (proopiomelanocortin): ISO from CTD PMID:20078871
- Abcc10 (ATP binding cassette subfamily C member 10): ISO from CTD PMID:35837087
- Cd274 (CD274 molecule): ISO from CTD PMID:22396772
- Comt (catechol-O-methyltransferase): susceptibility, ISO PMID:26345603
- Top1 (DNA topoisomerase I): ISO from CTD PMID:30132517
- Nt5c2 (5'-nucleotidase, cytosolic II): ISO from CTD PMID:23377183
- Hras (HRas proto-oncogene, GTPase): ISO from CTD PMID:26121086
- Mgmt (O-6-methylguanine-DNA methyltransferase): ISO from CTD PMID:20131314
- Ccne1 (cyclin E1): ISO from CTD PMID:19385967
- Pgr (progesterone receptor): ISO from CTD PMID:19747051
- Dock8 (dedicator of cytokinesis 8): ISO from CTD PMID:26121086
- Abca12 (ATP binding cassette subfamily A member 12): ISO from CTD PMID:35837087
- Hcrt (hypocretin neuropeptide precursor): ISO PMID:30117237
- Ercc4 (ERCC excision repair 4, endonuclease catalytic subunit): ISO from CTD PMID:20062074
- Abcb8 (ATP binding cassette subfamily B member 8): ISO from CTD PMID:35837087
